Relations of Homo sapiens KCNMB4 in curated interaction databases, through Pathway Commons

KCNMB4 interacts with DDX39A (BioGRID) [PMID 32393512]; MAL (IntAct/BioGRID) [PMID 32296183]; MS4A13 (IntAct/BioGRID) [PMID 32296183]; STXBP1 (IntAct) [PMID 31413325].